Lamc1
Mus musculus, miEAA, miRTarBase mature

microRNAs (3):
mmu-miR-1949, mmu-miR-541-5p, mmu-miR-124-3p
